GO term: Smc5-Smc6 complex
Species: Homo sapiens
Database: Gene Ontology annotations
Description: A conserved complex that contains a heterodimer of SMC proteins (Smc5p and Smc6p, or homologs thereof) and several other proteins, and is involved in DNA repair and maintaining cell cycle arrest following DNA damage. In S. cerevisiae, this is an octameric complex called Mms21-Smc5-Smc6 complex, with at least five of its subunits conserved in fission yeast and humans.
Identifier: GO:0030915
Parent terms: is a SUMO ligase complex; part of condensed chromosome
Aspect: cellular component
Evidence codes: IBA biological aspect of ancestor; IDA direct assay; IEA electronic annotation; NAS non-traceable author statement

Genes annotated directly (9):
- EID3 (EP300 interacting inhibitor of differentiation 3): part of, IDA PMID:18086888; NAS PMID:32389690; IEA; IBA
- NSMCE1 (NSE1 component of SMC5/6 complex): part of, IDA PMID:18086888; NAS PMID:32389690; IEA; IBA
- NSMCE2 (NSE2 SUMO ligase component of SMC5/6 complex): part of, IDA PMID:18086888; NAS PMID:32389690; IEA; IBA
- NSMCE3 (NSE3 component of SMC5/6 complex): part of, IDA PMID:18086888; IDA PMID:27427983; NAS PMID:32389690
- NSMCE4A (NSE4A component of SMC5/6 complex): part of, IDA PMID:18086888; NAS PMID:32389690; IEA; IBA
- SLF1 (SMC5/6 complex localization factor 1): part of, NAS PMID:32389690
- SLF2 (SMC5/6 complex localization factor 2): part of, NAS PMID:32389690
- SMC5 (structural maintenance of chromosomes 5): part of, IDA PMID:18086888; NAS PMID:32389690; IBA; IEA
- SMC6 (structural maintenance of chromosomes 6): part of, IDA PMID:18086888; NAS PMID:32389690; IBA; IEA
